GO0022891 substrate specific transmembrane transporter activity
Homo sapiens, miEAA, miRWalk GO mature

microRNAs (4):
hsa-let-7e-5p, hsa-miR-210-3p, hsa-miR-26a-5p, hsa-miR-335-5p
